# MP_ABNORMAL_LYMPH_ORGAN_SIZE

Organism: Mus musculus
Source: MSigDB 2026.2.Mm, Mammalian Phenotype Ontology

change in the normal size of lymphatic tissues

Members (1725):
Kcnn4, Cyp2f2, Tcf21, Parva, Mllt10, Zfp354a, Aff1, Padi4, Gtf2ird1, Prss54, Vps33a, Cactin, Gadd45b, Fus, Mllt6, Pck2, Ttc9, Edc3, Foxr1, Parl, Drd2, Etv6, Hspg2, Zfand6, Hook2,
Msmb, Tm9sf2, Pnpla5, Exoc6, Lepr, Zdhhc13, Adh6a, Nfe2l2, Plcd1, Rgs2, Pla2g5, Sall3, Pdgfra, Skida1, Klk8, Nub1, Mybl1, Cobll1, Cd5, Hk1, Clnk, Disp3, Phf19, Sox14, Erlec1,
Tbc1d8b, Lep, Tgfb3, Got2, Sirt1, Nexmif, Rnase11, Loricrin, Cacna2d1, Tgfb1, Cftr, Prr23a4, Irf4, Ptgs2, Pcm1, Rffl, Foxc2, Fmo3, Mcts1, Bmp3, Dvl3, Pdcd1lg2, Ica1, Ifngr1, Rnf223,
Fgf7, Pdgfrb, Tmcc2, Faxdc2, Zap70, Glrb, B4galt5, Ptprz1, Hoxa9, Ankrd49, Nmnat2, Ascc2, Lta, Trappc2l, Tlr8, Mcm2, Bcl11a, Nbeal2, Dnajc11, Krt33b, Timm13, Sac3d1, Trappc10, Elavl1, Naxe,
Ptp4a1, Sema4d, Dsp, Prkab1, Tacc3, Clspn, Runx2, Ighm, Rpgrip1l, Tyro3, Havcr1, Zfp91, Ppil1, Ezh2, Sox21, Mefv, Irag1, Gigyf2, H2-Aa, Ncf1, Tmem209, Rnaseh2a, Ccrl2, Fam167a, Ddost,
Fgd5, Klf1, Tlr4, Ndst1, Vamp4, Rigi, Btnl4, Spic, Slc7a7, Nnmt, Igll1, Hycc1, Cycs, Kif15, Champ1, Id3, Mrpl12, Piezo1, Ptprcap, Epas1, Nkx2-3, Pappa2, Jun, Abcc10, Steap3,
Esr2, Htra2, Spink13, Srpx, Vdr, Gngt2, C9orf72, Napa, Etfb, Cyp2c70, Cd3g, Pcdha2, Naa10, Myb, Snord50b, Mmp13, Arhgef6, Chd7, Sh2b3, Gabra5, Alox5, Rnasel, Gstk1, Bccip, Garin2,
Ptcra, Adnp2, Rab2a, Rnf5, Smad3, Brd10, Bub1b, Rbm10, Gpr132, Fa2h, Nlrp9b, Nos3, Trappc1, Mlkl, Il1r1, Ism1, Map3k14, Mesd, Tnfrsf10b, Pdcd1, Asphd1, Ociad1, Fbxw25, Cbx4, Fastkd2,
Fkbp11, Atp2c2, Ap4e1, Chst10, Ccl28, Nsmce1, Msi2, Prrg4, Nfatc2, Igf2bp1, Krt27, Aspscr1, Faim2, Ifng, Crebbp, Dicer1, Smad7, Chic2, Atp1a1, Pigv, Ncoa2, Rhobtb3, Hps6, Soat1, Tsc22d2,
Pnp, Epo, Slc3a1, Tnfsf13b, Dennd1b, Nlrp1a, Cyp21a1, Idua, Phf20l1, Lmna, Blnk, Araf, Zfp281, Tom1l2, Hormad2, Fancg, Pcsk1, Rc3h1, Slc6a6, Selenbp1, Usp17lc, Scarb2, Gba1, Naa25, Rora,
Ung, Rnf34, B9d2, Rap1gds1, Cplane2, Meis3, Pik3ap1, Cxcr2, Galnt13, Vhl, Tcaf2, Ulk1, Trim50, Pknox1, Abraxas2, Dock2, Cpxm1, Ptpn11, Bnip5, Gjb6, Dnmt3b, Arid4a, Cdkn2b, Traf7, Ahsp,
Tmem35a, Hax1, Slc9b1, Kcna10, Prkdc, Npy1r, Klf3, Tal1, Krt8, Spink1, Dagla, Dnase1, Nucb1, Morc4, Ebf1, Gpatch3, Gdap1, Mfng, Acvr1b, Ednra, Cep85l, Ajuba, Ppargc1a, Trp53inp2, Chtop,
Abcg5, Wwox, Cer1, Rorc, Mical2, Ywhaz, Kcnmb4, Lgr6, Atr, Apc, Icos, Tlr5, Fgf3, Fam53a, Clptm1, Trim58, Akap13, Csf1r, Qrich1, Rac1, Cops8, Rel, Spred3, Tifab, Tcf3,
Hells, Tdp1, Ercc1, Foxh1, Cpq, Daw1, Cd28, Skil, Nlrp3, Sirt6, Il7, Ppfibp2, Ctla4, Pfdn1, Gon4l, Ppp3cb, Thoc6, Timd6, Fbrsl1, Col4a5, Cxcl1, Golph3, Irf3, Sgpl1, Mir146,
Cst6, Pole4, Btbd7, Aif1, Spi1, Lgmn, Six1, Cyp19a1, Sppl2a, Zbtb16, Wdfy3, Fdx2, Tnk2, Sipa1, Adk, Pwwp3a, Cd38, Odad3, Sharpin, Dnai1, Cox19, Ces1c, Fbxw10, Jarid2, Pole2,
Epor, Metrn, Prss12, Ndrg3, Dedd, Recql4, Gapvd1, Ranbp17, Trex1, Ppp2r5a, Tmem263, Ltb, Tbc1d4, Tspan33, Nfatc3, Tmem138, Psme4, Mcl1, Mstn, Iqcm, Mpp1, Bhmt, Mtus1, Luc7l, Tmprss6,
Ltbp4, Man2b2, Tnrc18, Pex26, Ccl25, Egr1, Ccdc154, Raver1, Zeb1, Pdlim7, Mpl, Fpr2, Slc10a5, Zfp36, Ing5, Acvr2b, Scarf1, Satb1, Slc20a1, Apbb1ip, Tank, Zfand2b, Eif2d, Lrp2, Tnfrsf11a,
Cd3e, Cfap47, Gpld1, Flt3, Slc2a5, Fat3, Btg1, Gnb4, Clec5a, Samd9l, Cars1, Paxx, Kremen1, Kbtbd11, Kitl, Nisch, Lmod3, Ano6, Il2rb, E2f4, Focad, Ppp4r3b, Ppia, Ccr7, Mmp20,
Tagap1, Cdcp2, Bscl2, Hsd17b3, Fgf20, Galnt1, Foxn1, Sesn1, Hsf2bp, Stk4, Aldh1a2, Trpc1, Mboat2, Ncaph2, Rabl3, Bcl2l12, Lrp6, Socs1, Fam221a, Rnf128, Ubl4b, Trip6, Bnip3l, Lztr1, Tceal3,
Dhrs7b, Fgf10, Invs, Nmnat3, Tnr, Gpatch4, Panx2, Myc, Il7r, Chchd7, Slitrk5, Kcnab2, Garin1b, Srd5a2, Glb1, Gcnt1, Dmd, Mtap, Morc2a, Gpr83, Ddb1, Zmpste24, Krtap7-1, Nav1, Tnfaip8l1,
Hsh2d, Clec4a2, Col1a2, Wipf1, Fshr, Cacybp, Btc, Tet2, Fam185a, Pdk2, Noxa1, Hmox1, Ten1, Tnfsf15, Acoxl, Azgp1, Slc40a1, Rrm2b, Abhd17c, Bmp10, Bpgm, Bend4, Nlrp12, Flvcr1, Pikfyve,
Mst1r, Ppbp, Fancm, Gdf6, Slfn14, 1700034E13Rik, Ctdspl2, Pole3, Npc1, Dnai2, Gjb4, Rasa3, Angptl3, Agpat2, Rnd2, Slc17a8, Mapkapk3, Syngr1, Pura, Man2a1, Fbln1, Cbfa2t3, Kl, Abhd13, Kif9,
Card14, Fos, Atl3, Nhlh2, Thtpa, Clasp1, Nr1h4, Pou2af1, Ndfip1, Slc24a4, Prkcd, Nek2, Gm15551, Tph2, Atp7a, Aadac, Sufu, Trak2, Havcr2, Dync1li1, Fas, Il2rg, Pik3cg, Fbxl3, Gls2,
Clock, Ccdc39, Vav1, Bicdl2, Kcnt2, Nod2, Unc13d, Hk3, Aass, Calu, Snord50a, Camk1d, Gpr155, Snd1, Uros, Gnl2, Hcls1, Crocc2, Oprl1, Mettl14, Ptch2, Rpusd2, Il10, Fabp2, Gata1,
Inpp5d, Armcx1, Cnot6l, Slc19a1, Shld1, Rnf43, Sval1, Tinf2, Nadsyn1, Rsad1, Pfkm, Notum, Atp6v1b2, Timp4, Gprc6a, Bcl2l11, Nlrc5, Ptpn6, Cys1, Tcirg1, B3gnt7, Dipk2b, Npy2r, Nuggc, Rbbp4,
Otc, Dnai3, Col26a1, Amer1, Mc2r, Lcp2, Chordc1, Golt1b, Tincr, Mtss1, Kit, Ptgs1, Nt5e, Ephb2, Nalcn, Bcl6, Trak1, Gfi1, Fbxw20, Mettl4, Fbxo7, Psma8, Nodal, Trim13, Eif2ak2,
Neu1, Cyp11b1, Rnf168, Crx, Armh4, Mark2, Slc35c1, Katnal1, Raf1, Serpini2, Pole, Hr, Gh, Klrg2, Lck, Xrcc6, Nup155, Stim1, Clcnkb, Bbs5, Epb41, Fancd2, Itga2b, Lhcgr, Bhlhe40,
Cebpb, Fancc, Rab39b, Pten, Pah, Maf, Adck1, Ebna1bp2, Mettl23, Prdx2, Arhgef2, Apex2, Bax, 6430548M08Rik, Mlh1, Prss48, Sstr2, Crlf2, Arrdc4, Eif4g1, Lipa, Myct1, Prkaa1, Ccr3, Traf3,
Casp14, Nat8f2, Adrm1, Kif16b, Slc11a1, Vcan, M6pr, Brd2, Bad, Rhoh, Tnxb, Abcb9, Krt34, Cacna1g, Slc25a23, Larp1, Pcmtd2, Foxo3, Cep290, Dcun1d1, Cd72, Plcg2, Fmo5, H4c16, Epgn,
Oas1c, Cebpe, Marveld2, Ryr2, Sp4, Cyp27b1, Tcf12, Gulo, Casp8, Erap1, Lig4, Glra1, Zfp366, Ccnd3, Lrrc8a, Tmem116, Rbm22, Ppp1r15a, Dennd10, Pebp1, 1700025G04Rik, Plxnd1, Ctps1, Angpt2, Cacna2d2,
Nfil3, Asxl1, Ccdc88b, Col9a3, Slc11a2, Reln, Xrcc4, Lcn2, Mcm4, Fam161b, Fgd1, Vegfd, Adrb2, Ifi208, Orai1, Osbp, Heph, Mfsd1, Mir144, Bbs12, Or1e1c, Muc2, Mri1, Unc80, Ccdc18,
Plxna4, Adamts2, Unc93b1, Tnfrsf8, Tmem74, Pkp3, Ptp4a3, Kcnh8, Il31ra, Birc3, Ackr4, Smg1, Gm10851, Carm1, Irak4, Klk10, Or9g4, Zfp521, Fam76b, Neurl4, Aimp1, Nhej1, Dbnl, Pld4, Pcgf2,
Cd247, Wnt5a, Tle4, Spred1, Pomk, Btbd2, Dusp16, Abca5, Tpp2, Prdx1, Fer, Runx1, Acss3, Top3b, Lag3, Git2, Klrk1, Slc38a7, Cdkn1b, Ets1, Ctsa, Rgl1, Rgs4, Ampd1, Ppm1d,
Col27a1, Cacnb4, Zcchc17, Zbtb46, Cbx1, Ctsd, Ikbkg, Cul4a, Rhbdf1, Nfkb1, Sinhcaf, Terb1, G6pd2, Mfsd2b, Ly6a, Lrp11, Bach2, Klhl6, Ercc5, Ano2, Tnfsf12, Hmbox1, Aadacl4, Spata31f3, Abtb1,
Cd47, Abcg8, Nhlh1, Itch, Slc46a2, Nlrx1, Yy2, Il17a, Pglyrp4, Proser2, Col4a2, Tnfrsf25, Ccl17, Phactr1, Xrcc5, Dkc1, Zfp236, Col5a2, Gstz1, Cdkn2a, Tnfrsf11b, Glyr1, Gpc3, Ube2n, Wdr62,
Zkscan7, Rnase12, Snrnp40, Tns2, Spryd4, Drd3, Impact, Chst2, Trim9, Pawr, Il18bp, Gadl1, Stat5b, Phka1, Fam120c, Il17rc, Ptprb, Clip2, Agtr1a, Gt(ROSA)26Sor, Cdca7l, Arhgef1, Abcb4, Rnf208, Ccn3,
Ccdc198, Icosl, Ppp2r5c, Arhgap45, Cnga3, Cox6b1, Cadps2, Jmjd6, Bco2, Babam1, Slc15a1, Otop1, Gp2, Mmp2, Ccdc110, Gtpbp2, Ttc7, Tent2, Pgcka1, Colec12, Itgad, C4b, Tnfrsf13b, Cxcr4, Calb1,
Alox15, Diaph1, Tmprss2, Prkch, Bltp1, Camk4, Phrf1, Cybb, Dcaf5, Ctsg, Churc1, Limk1, Sting1, Plscr4, Evc2, Tle3, Hcst, Gpr146, Hoxc13, Lcmt1, Dnase2a, Mgst2, Rbm38, Asb16, Pdcd6ip,
Psap, Scg5, Eif2ak1, Zic2, Cdkn1a, Cdkn2c, Rag1, Hook1, Gmppa, Slc12a5, Rit1, Thoc1, Mdm2, Prl7d1, Psen2, Dhx8, Asb7, Lbr, Plcb2, Tbxa2r, Gstcd, Rapgef6, Wrn, Lrrc30, Ank1,
Mtor, Pomc, Pik3c2a, Efemp1, Add2, Fam219a, Rnaset2b, Il12rb2, Asic2, Retreg2, Pold1, Cxadr, Aif1l, Sptb, Carmil3, Arhgap1, Pabir2, Psph, Fzd9, Fam81a, Ctc1, Cabp1, Trat1, Smurf2, Nras,
Smim23, Erlin1, Esrp2, Pgc, Tcim, Marchf3, Apobec1, Stx7, Slc14a1, Tiparp, Plg, Tbc1d7, Ddx46, Atl2, Chd2, Shprh, Alkbh1, Cacna1a, Rev1, Cd2ap, Vps13b, Esyt2, Hprt1, Mtarc1, Odad2,
Col10a1, Gpc1, Zscan10, Eppin, Il2ra, Usp21, Tppp3, Tll1, Trp53, Pcsk5, Mir451a, Brat1, Pstpip1, Epg5, Tnfsf10, Duox2, Trp63, Gm5148, Ak7, Tmem225, Ms4a12, Polrmt, Fxr1, Afdn, Nemp1,
Qsox1, Mrgprb2, Rab11fip2, Fes, Tnfaip8, Bmf, Pitx2, Apoe, Nmt1, Scn8a, Traf3ip2, Adamts1, Agtpbp1, Tbrg1, Egln1, Cabin1, Tspan32, Pvrig, Cldn12, Gramd2a, Tox, Srsf5, Tbx1, Zfp160, Chd8,
Tgfbi, Tpi1, Hmox2, Prep, Zc3h8, Ghr, Jak3, Tbata, Serpinc1, Rab13, Stk11, Rpap3, Npr2, Rcbtb2, Smcr8, Eef1a2, Junb, Ncor2, Cd40lg, Bsg, Npm1, B3gnt5, Nhsl2, Btf3, Thbs2,
Cog5, Fcrla, Lgals9, Art1, Hephl1, Sit1, Zfp503, Dad1, Pramel1, Abca1, Tdp2, Ikzf1, Nudcd3, Card11, Itgb2, Slc51b, Pias1, Ctsl, Mertk, Mvk, Mfap4, Lat, Adamtsl3, Afg2b, Il15ra,
Cish, Katnal2, Pspc1, Trim21, Jak1, Garem1, Tk1, Mgat2, Acsl5, Lama5, Cytip, Sirpa, Aire, Elf4, Nsun5, Pdpk1, Sell, Amelx, Nfkb2, Pcsk9, Lamp1, Trim33, Ablim3, Top2a, Csf1,
Skic8, Sos1, Thap4, Lrrk1, Prss33, Satb2, Epha2, Ubd, Ncoa3, Asah1, Abl1, Knop1, Gin1, Fgl2, Fen1, Cntn5, Spred2, Pklr, Rnaseh2b, Errfi1, Nfam1, Lyz2, Fig4, Dock1, Mfge8,
Gabpa, Nkx2-5, Fam210b, Gabrg1, Krt72, Rassf2, Slc25a46, Atp8b1, Mavs, Sec24b, Shmt2, Arf4, Cited2, Il2, Kdelr1, Mdc1, Cyld, Bin3, Sfmbt2, Tedc1, H2bc4, Serpine1, Sun5, Il15, Trp73,
Ppl, Snai2, Asb1, Niban3, Prdm8, Dach2, Trap1, Polm, Asb5, Zc3h12a, Cbl, Ggct, Kiss1r, Aim2, Parp2, Pknox2, Dtx1, Plppr5, Adamts6, Iglon5, Pdik1l, Hydin, Dcc, Ifnk, Cideb,
Abcc4, Dusp22, Fli1, Gars1, Rad50, Slc4a10, Btbd18, Mir205hg, Nt5c3, Tas2r139, Spin4, Stag1, Tlr7, Wnt2b, Ifi44, Arl16, Prss21, Slc4a4, Lrfn2, Ccdc25, Cdk12, Inmt, Parp1, Braf, Fam124a,
Rbm20, Ercc2, Procr, Nfe2, Mink1, Bcl3, Ormdl3, Pus1, Mroh8, Plxnc1, Cpox, Drgx, Stk36, Twsg1, Dusp6, Brca2, Rasgrp1, Fubp1, Krt1, Ewsr1, Hmga1, Gpi1, Macroh2a2, Vps4a, Traf2,
Klf13, Tcf7, F9, Crat, Snhg14, Ccnb2, Itfg2, Bag3, Stard13, Def6, Pip, Snx27, Bicdl1, Tnip1, Csmd3, Polq, Ccdc124, Mpig6b, Marveld3, Btbd16, Zbtb1, Serac1, Nckap1l, Prss47, Susd6,
Pdgfc, Lrp4, Pcdhb13, Alad, Lyn, Tnfaip8l2, Ids, Rpl12, Gnas, Pstpip2, Prss35, Nsd3, Cngb3, Ahr, Rinl, Upf3b, Psmb11, Tagln2, Hif1an, Ube4a, Ptprc, Olah, Ebf2, Dab1, Zcwpw1,
Ftx, Lrrc17, Nxnl2, Gfi1b, Alg6, Xpo5, Odaph, Npas2, Pcmt1, Alpl, Fkbp4, Mtmr11, Rfk, Nfkbia, Lsm8, Prkg1, Dip2c, Rras2, Abce1, Esr1, Ppp5c, Slc29a3, E2f6, Mgl2, Ngp,
Septin5, Chd5, Mxi1, Plek2, Rpl27a, Kbtbd3, Irf2, Grk6, Bcl11b, Il10rb, Kdm3a, Tnf, Cul9, Prdm13, Vegfa, Picalm, Chst3, Psip1, Dhx40, Tbk1, Me1, Usp28, Ptgis, Pbx1, Dcaf8,
Ltbr, Nol3, Pmm2, Rhag, Zc2hc1c, Stat1, Znhit6, Zfpm1, Ikzf3, Bmal1, Vrk3, Kat8, Zfp629, Dhcr7, Polr1b, Smap1, Mettl25, Arhgap10, Il6st, Fam227b, Nucks1, Gpcpd1, Fgf23, Snca, Cobl,
Mmachc, Ap5m1, Nfkbiz, Cndp2, Ctss, B4galt1, Itgb6, Cd209c, Tm4sf20, Cimap1b, Chuk, Irf8, Msto1, Prss57, Ing2, Epb42, Fbn1, Pik3cd, Hmgb1, Gak, Ccr2, Fasl, Gm4922, Mapkbp1, Cyp1a1,
Jade2, Ubqln4, Agpat5, Podxl2, Polr3a, Plekha5, Zfp871, Atp5mg, Lbp, Arb2a, Cfap161, Atp5f1b, Pdia6, Prkaa2, Notch3, Cux1, Wdr27, 1700069L16Rik, Krt28, Cdk6, Tmem248, Dclre1c, Nbn, Gadd45a, Itgb3,
Rnf20, Tns3, Amtn, Gnptab, Csnk2a2, Mgrn1, Gimap5, Flt3l, Nedd9, Bmi1, Nnat, Cyp2d22, Nox4, Kras, Foxred1, Arg2, Btk, Flcn, Bok, Glmp, Mmp15, Naa38, Slc37a4, Hcfc2, Ciroz,
Gpx7, Carmil2, Sh3bp2, Klhl1, Lrrtm2, Tyk2, Hoxb4, Tmem237, Dido1, Gsdma3, Cand1, Pgm3, Igfbp2, Atm, Fech, Itgal, Grb14, Phf20, Fah, Cpvl, Ggh, Hspbap1, Snap25, Tenm4, Cbx5,
Prkag1, Tomm5, C1qtnf1, Trim37, Rag2, Pgbd1, Slc4a1, Otud7b, Socs3, Sgsh, Dhfr, Tnfsf11, Chsy1, Ubtf, Pkhd1, D630045J12Rik, Mir142hg, Ulk3, Fads2, Sulf2, Canx, Krt33a, Galr1, Slc22a29, Cd36,
Cecr2, Ap2b1, Rnf135, Rap1gap, Rnpepl1, Igkc, Zbtb42, Psd, Scel, Pepd, Ccnb1ip1, Ephb1, Sp3, Tomm6, Atp4a, Tkfc, Krtap9-5, Ap1b1, Lpin2, Hoxb9, Phc1, Ptp4a2, Stoml1, Relb, Dnah11,
Rabgap1, Ppp2r2d, Csf2, Hhip, Jak2, Anxa1, Wwtr1, Rpe, Lrrc56, Stub1, Ptpn2, E2f1, Was, E2f2, Fcgr2b, Fsd2, Zc3h12b, Fbxw18, Creb3l2, Slc30a4, Cul5, Fhip2b, Lig1, Ldha, Srp14,
Isx, Trabd2b, Hs3st3b1, Ascl5, Ssu2, Ace2, Med28, Dtx4, Pak5, Lat2, Zfat, Cfc1, Ipo7, Enpp1, Dck, Atmin, Dnase1l3, Guca2a, Metap1, Ccne1, P2ry14, Scarb1, Top2b, Ecscr, Kmt2a,
Cebpa, Mogs, Lhx5, Zc2hc1b, Epha3, Pan3, Fnip1, Ryr1, Thnsl2, Hhat, Tnfaip3, Megf8, Bcl2, Cln8, Zic3, Gsdmc, Vnn3, Rpl22, Aloxe3, Scyl1, Klk11, Arid5b, Setd5, Plcb1, Mid2,
Zfp14, Rnf148, Ptpn22, Hddc3, Fam3d, Fbxo25, Mbd2, Tceanc2, Cfap53, Whrn, Slc22a6, Dnmbp, Trp53bp2, Hectd3, Sult1a1, Ing1, Kmt2e, Il34, Nelfa, Bst2, Fbxw16, St8sia6, Ripply3, Chmp2b, Tsc1,
Fgf13, Tekt1, Kat6a, Tpo, Sash3, Tmc7, Extl3, Smg6, Eya2, Traf6, Pla2g15, Mpv17l2, Dcaf15, Paip1, Slc22a7, Rlim, Rassf5, Cd200, Tert, Slc52a2, Foxp3, Obox7, Ythdf3, Crip3, Pax9,
Or1e32, Bag4, Ncor1, Peli1, Nlk, Kdm1a, Rps27l, Spop, Tbc1d32, Kcnt1, Rnf115, Trp53bp1, Cbfb, Pramel12, Asic3, Hgsnat, Pclaf, Arfip1, Ror1, Brap, Oca2, Tmem45a, Col6a3, Garin1a, Twist2,
Spta1, Rps12, Eif2a, Tsc22d3, Coro1a, Ctnnb1, Slc48a1, Zc3h12c, Smpd1, Shisal1, Arhgap5, Ppt2, Mark4, Hoxa1, Nfat5, Kyat3, Adgrf1, Agbl4, Prss55, Rplp1, Pttg1, Ciao2b, Lrig3, Ppp1r18, Sugp1

Exact source: MP:0002221
